Disease: Antley-Bixler syndrome
Species: Xenopus tropicalis
Database: Alliance of Genome Resources disease annotations
Description: A craniosynostosis that is characterized by radiohumeral synostosis present from the perinatal period.
Identifier: DOID:0081289
Synonyms: Antley and Bixler's syndrome; Antley-Bixler syndrome phenotype; combined partial deficiency of 17-hydroxylase and 21-hydroxylase; multisynostotic osteodysgenesis; multisynostotic osteodysgenesis with fractures; multisynostotic osteodysgenesis with long bone fractures
Parent terms: is a steroid inherited metabolic disorder; is a syndrome; is a craniosynostosis
Child terms with annotated genes: Antley-Bixler syndrome with disordered steroidogenesis (1); Antley-Bixler syndrome without disordered steroidogenesis (1)
Evidence codes: IEA electronic annotation

Associated genes (1):
- fgfr2 (fibroblast growth factor receptor 2): implicated via orthology, IEA based on FGFR2 (Hsa)

Further genes annotated to more specific terms (1):
por
